Organism: Homo sapiens
Source: Enrichr library PFOCR Pathways 2023
Set type: genes read from a pathway figure of a published paper
Resource: https://pfocr.wikipathways.org/

Genes (15):
TOLLIP, TLR6, RAB8A, NLRP3, TLR4, SYK, TRAF6, MYD88, LBP, AR, TLR1, IRF3, TIRAP, MTOR, TRAF3

Set: PMC6830889 F1
Study: PMC6830889
